polarity specification of anterior/posterior axis
Mus musculus, Gene Ontology annotations

Any process resulting in the establishment of polarity along the anterior/posterior axis.

Identifier: GO:0009949
Parent terms: is a specification of axis polarity; part of anterior/posterior axis specification
Aspect: biological process
Evidence codes: IMP mutant phenotype

Genes annotated directly (2):
- Shh (sonic hedgehog signaling molecule): involved in, IMP PMID:11044396
- Wnt8a (WNT family member 8A): acts upstream of or within, IMP PMID:16256739
